Organism: Danio rerio
Source: Gene Ontology annotations
Aspect: biological process
Evidence codes: ISS sequence or structural similarity

Genes annotated directly (1):
- ntmt1 (N-terminal Xaa-Pro-Lys N-methyltransferase 1): involved in, ISS

GO term: N-terminal peptidyl-serine dimethylation
The dimethylation of the N-terminal serine of proteins to form the derivative N,N-dimethylserine.
Identifier: GO:0035572
Parent terms: is a N-terminal protein amino acid modification
